Disease: cardiofaciocutaneous syndrome 4
Species: Rattus norvegicus
Database: Rat Genome Database disease ontology annotations
Description: A cardiofaciocutaneous syndrome that has material basis in heterozygous mutation in the MAPK2K2 gene on chromosome 19p13.3.
Identifier: DOID:0111463
Synonyms: CFC4; MAP2K2-RELATED CONDITION
Parent terms: is a autosomal dominant disease; is a cardiofaciocutaneous syndrome
Evidence codes: ISO sequence orthology

Genes annotated directly (1):
- Map2k2 (mitogen activated protein kinase kinase 2): ISO from OMIM; ISO from ClinVar PMID:16439621; ISO PMID:20358587
